Organism: Danio rerio
Source: Gene Ontology annotations
Aspect: molecular function
Evidence codes: IBA biological aspect of ancestor; IEA electronic annotation; ISS sequence or structural similarity

Genes annotated directly (5):
- pcif1 (phosphorylated CTD interacting factor 1): enables, IEA; ISS
- rprd1b (regulation of nuclear pre-mRNA domain containing 1B): enables, IEA
- slc30a8 (solute carrier family 30 member 8): enables, IEA
- scaf1 (SR-related CTD-associated factor 1): enables, IBA
- rprd2b (regulation of nuclear pre-mRNA domain containing 2b): enables, IEA

Further genes annotated to more specific terms (3):
scaf4a, leo1, scaf4b

GO term: RNA polymerase II C-terminal domain binding
Binding to the C-terminal domain (CTD) of the largest subunit of RNA polymerase II. The CTD is comprised of repeats of a heptapeptide with the consensus sequence YSPTSPS. The number of repeats varies with the species and a minimum number of repeats is required for RNAP II function.
Identifier: GO:0099122
Synonyms: RNAP II C-terminal binding
Parent terms: is a RNA polymerase II complex binding
Child terms with annotated genes: RNA polymerase II C-terminal domain phosphoserine binding (3)
